branch elongation involved in ureteric bud branching
Bos taurus, Gene Ontology annotations

The growth of a branch of the ureteric bud along its axis.

Identifier: GO:0060681
Parent terms: is a branch elongation of an epithelium; part of branching involved in ureteric bud morphogenesis; part of ureteric bud elongation
Aspect: biological process
Evidence codes: IEA electronic annotation; ISS sequence or structural similarity

Genes annotated directly (1):
- FGF1 (fibroblast growth factor 1): involved in, ISS; IEA
